# MFG1 (Mfg1p)

Organism: Saccharomyces cerevisiae
Source: TFLink, small- and large-scale evidence

Targets (1):
- FLO11 (Flo11p)
